Curated Gene Ontology annotations of one organism
Evidence codes: IDA direct assay

diterpenoid biosynthetic process (biological process, GO:0016102)
- CYP76AK8 (Carnosic acid synthase): involved in, IDA PMID:26976595
- CYP76AH22 (Ferruginol synthase 1): involved in, IDA PMID:27703160; involved in, IDA PMID:26020634

oxidoreductase activity, acting on paired donors, with incorporation or reduction of molecular oxygen, reduced flavin or flavoprotein as one donor, and incorporation of one atom of oxygen (molecular function, GO:0016712)
- CYP76AK8: enables, IDA PMID:26976595
- CYP76AH22: enables, IDA PMID:27703160; enables, IDA PMID:26020634

Organism: Salvia rosmarinus
